Organism: Canis lupus familiaris
Source: Gene Ontology annotations
Aspect: biological process
Evidence codes: IBA biological aspect of ancestor; IEA electronic annotation; ISS sequence or structural similarity

Genes annotated directly (2):
- CTSV (cathepsin V): involved in, ISS
- PRSS2 (serine protease 2): involved in, ISS

Genes annotated directly: involved in, IEA (4):
MMP12, MRC2, CTSK, CTSS

Genes annotated directly: involved in, IBA; IEA (21):
MMP15 MMP8 MMP27 MMP3 MMP26 MMP1 MMP20 MMP11 MMP21 MMP25 MMP13 MMP2 MMP7 MMP9 MMP24 MMP28 MMP19 MMP17 MMP16 MMP14 MMP23

GO term: collagen catabolic process
The proteolytic chemical reactions and pathways resulting in the breakdown of collagen in the extracellular matrix, usually carried out by proteases secreted by nearby cells.
Identifier: GO:0030574
Synonyms: collagen breakdown; collagen catabolism; collagen degradation
Parent terms: is a catabolic process; is a collagen metabolic process
